regulation of Rab protein signal transduction
Schizosaccharomyces pombe, Gene Ontology annotations

Any process that modulates the frequency, rate or extent of Rab protein signal transduction.

Identifier: GO:0032483
Parent terms: is a regulation of small GTPase mediated signal transduction
Regulates: regulates Rab protein signal transduction
Aspect: biological process
Evidence codes: IBA biological aspect of ancestor

Genes annotated directly (1):
- SPOM_SPCC297.05 (diacylglycerol-binding protein): involved in, IBA
